Set: ILKAP
Species: Homo sapiens
Database: Harmonizome dataset Pathway Commons Protein-Protein Interactions
Description: integrin-linked kinase-associated serine/threonine phosphatase. The protein encoded by this gene is a protein serine/threonine phosphatase of the PP2C family. This protein can interact with integrin-linked kinase (ILK/ILK1), a regulator of integrin mediated signaling, and regulate the kinase activity of ILK. Through the interaction with ILK, this protein may selectively affect the signaling process of ILK-mediated glycogen synthase kinase 3 beta (GSK3beta), and thus participate in Wnt signaling pathway. [provided by RefSeq, Jul 2008] (NCBI Entrez Gene Database, 80895)
Link: http://www.ncbi.nlm.nih.gov/gene/80895
Set type: interacting protein
Association: protein-protein associations from low-throughput or high-throughput protein-protein interaction data
Measurement: association by data aggregation

Genes (778):
AARS1, ABCD1, ABR, ACAP2, ACLY, ACOT11, ACOT8, ACTG1, ACTG2, ACTN1, ACTN2, ACTN3, ACTN4, ACVR1, ADAM10, ADK, ADRM1, AFG3L2, AGK, AGPAT5, AHCY, AHNAK, AIDA, AIMP1, AKT1S1,
ALAD, ALDH18A1, ALDH1L2, ALDH2, ANKRD11, ANXA1, ANXA11, ANXA2, ANXA3, ANXA4, ANXA5, ANXA6, ANXA7, ANXA9, AP1B1, AP1G1, AP1M2, AP2A1, AP2B1, AP3B1, AP3D1, APEH, ARAP1, ARCN1, ARF1,
ARF4, ARHGAP35, ARHGAP4, ARHGAP8, ARHGEF10L, ARHGEF2, ARHGEF7, ARL1, ARL2, ARL6IP1, ARL8A, ASAH1, ASPSCR1, ATAD1, ATAD3A, ATAD3C, ATG5, ATG7, ATL3, ATM, ATP1A1, ATP1A2, ATP1A3, ATP1A4, ATP2A1,
ATP2A2, ATP2A3, ATP2B1, ATP2B2, ATP2B3, ATP2B4, ATP4A, ATP5F1B, ATP6V0C, ATP6V0D1, ATP6V1A, ATP6V1B2, ATP6V1C1, ATP6V1C2, ATP6V1D, ATP6V1E1, ATP6V1G1, ATP6V1H, ATXN10, BABAM2, BAG6, BAZ1A, BAZ1B, BCAP29, BCAP31,
BCCIP, BET1, BIN1, BLOC1S5, BLOC1S6, BMPR1B, BUB3, BZW2, CAB39, CACYBP, CADPS2, CALR, CAMK2D, CAND1, CANX, CAP1, CAPN2, CAPZA1, CARD9, CARS1, CASK, CAT, CCDC50, CCND1, CCT2,
CCT3, CCT5, CCT6A, CCT7, CCT8, CDC37, CDC42, CDC42BPB, CDC5L, CDIPT, CDK1, CDK4, CDK5, CENPV, CFL1, CHD3, CHD4, CHI3L1, CHMP1A, CHMP1B, CHMP2A, CHMP5, CHP1, CISD2, CKAP4,
CKAP5, CLGN, CLTA, CLTC, CNN2, CNOT10, CNOT11, CNOT3, CNPY3, COG3, COG4, COLGALT1, COMMD3, COPA, COPB1, COPB2, COPE, COPG1, COPG2, COPZ1, CORO7, CPNE1, CPNE3, CPSF6, CPT1A,
CSDE1, CSE1L, CSNK1A1, CSNK2A2, CSTF3, CTNNB1, CTNND1, CTPS1, CTPS2, CUL4A, CUL4B, CYFIP1, CYFIP2, CYRIA, CYRIB, DARS1, DCTN2, DCTN3, DDB1, DDOST, DGKK, DGKQ, DHCR24, DHCR7, DHX15,
DHX9, DIAPH1, DIDO1, DLST, DNAJA1, DNAJA2, DNAJC9, DNM1, DNM1L, DNM2, DNM3, DNMBP, DOCK1, DOCK5, DOCK6, DOCK8, DPYSL2, DST, DUSP3, DYNC1H1, DYNC1I2, DYNC1LI2, ECSIT, EEF1D, EEF1G,
EEF2, EFTUD2, EHD1, EHD4, EIF2B1, EIF2B2, EIF2B3, EIF2B4, EIF2B5, EIF2D, EIF3B, EIF3D, EIF3F, EIF3H, EIF4A1, EIF4A2, EIF4G1, EIF4G3, ELMO2, ELMO3, EPB41L2, EPHA2, EPS8, EPS8L2, EPS8L3,
ERGIC1, ERGIC3, ERLIN1, ERLIN2, ESYT1, ESYT2, EXOC1, EXOC2, EXOC3, EXOC4, EXOC5, EXOC6, EXOC7, EXOC8, FAF2, FAR1, FASN, FDFT1, FGD4, FKBP8, FLNB, FLOT1, FNBP1L, FRMPD3, GAA,
GALK1, GARS1, GART, GBF1, GDI2, GFPT1, GFPT2, GIGYF2, GLYR1, GMPS, GNA11, GNA12, GNA13, GNAI1, GNAI2, GNAI3, GNAL, GNAO1, GNAS, GNAT3, GNB1, GOLIM4, GOLPH3, GOPC, GOSR1,
GOSR2, GPRC5A, GRB2, GRIPAP1, GRK2, GRK3, GSK3B, HADHA, HADHB, HARS1, HAT1, HCFC1, HEATR3, HGS, HLA-C, HNRNPD, HNRNPH1, HNRNPM, HNRNPR, HOOK1, HSP90AA1, HSP90AA2P, HSP90AA4P, HSP90AB1, HSP90AB2P,
HSP90AB4P, HSP90B1, HSPA1B, HSPA9, HSPD1, HTT, IARS1, IDH1, IDH2, IKBIP, IKBKB, IKBKG, ILK, IMMT, IMPDH2, IPCEF1, IPO5, IPO7, IPO8, IPO9, IQGAP1, IQGAP2, IQGAP3, IST1, ITGB2,
JAK1, KARS1, KCTD12, KHSRP, KIF1A, KIF20B, KIF2A, KIF4A, KIF5A, KIF5B, KIF5C, KIFC1, KLC1, KLC2, KLC4, KPNB1, KTN1, LAMP1, LANCL1, LARS1, LCP1, LGMN, LGR5, LIN7C, LMAN2,
LMO7, LPCAT1, LPCAT2, LRCH4, LRP10, LRPPRC, LRRC8C, M6PR, MAD2L1, MAP2K3, MAP2K4, MAPK1, MAPK14, MAPK3, MAPK7, MAPK8, MAPK8IP3, MAPKAPK3, MAPRE1, MARK2, MARS1, MCM2, MCM4, MCM6, MOGS,
MOSPD2, MSH2, MTA2, MTOR, MVP, MYH9, MYO1E, MYO1F, MYO7B, MYOF, NAPG, NCAPG, NCKAP1L, NCSTN, NDUFS1, NEK9, NIBAN1, NIBAN2, NOMO1, NONO, NRAS, NRBP1, NRDC, NRF1, NSF,
NSMCE3, NUCLEOLIN, NUDC, NUP50, OGDH, OGDHL, OLA1, OPLAH, OSBP, OSBPL10, OTULINL, PABPC1, PABPC3, PABPC4, PAICS, PCBP1, PCBP2, PDCD4, PDCD6, PDCD6IP, PDHA1, PDHB, PDIA6, PDS5A, PDS5B,
PFKL, PFKP, PGAM5, PHB1, PHB2, PHGDH, PIK3C2B, PIK3R1, PIN1, PITPNA, PITPNB, PKN2, PLA2G4A, PLA2G4B, PLAA, PLEC, PLEK2, PLEKHA2, PLEKHA5, PLEKHA7, PLEKHF2, PLEKHG3, PLEKHH1, PLIN3, PLOD1,
PLS1, PLS3, POLD1, PPA2, PPM1A, PPP1CA, PPP1CB, PPP1CC, PPP1R7, PPP1R9B, PPP2CA, PPP2CB, PPP2R2A, PPP4R3A, PPP5C, PPT1, PRAF2, PRKAB1, PRKACA, PRKACB, PRKAG1, PRKAR2A, PRKCD, PRKDC, PRMT1,
PRMT5, PRR4, PSEN1, PSMC3, PSMC4, PSMC5, PSMC6, PSMD1, PSMD11, PSMD12, PSMD13, PSMD14, PSMD2, PSMD3, PSMD6, PSMD7, PTK2, PTK2B, PTP4A1, PTPN1, QARS, RAB10, RAB11B, RAB13, RAB14,
RAB17, RAB18, RAB19, RAB1A, RAB21, RAB23, RAB2A, RAB33B, RAB35, RAB3GAP1, RAB43, RAB5A, RAB5B, RAB5C, RAB6A, RAB7A, RAB8A, RAB9A, RABAC1, RABEP1, RABL3, RABL6, RAC1, RACGAP1, RACK1,
RALA, RALB, RAN, RANBP1, RANBP17, RANGAP1, RAP1A, RAP1GDS1, RAP2B, RAPGEF4, RARS1, RASL11A, RBBP4, RBX1, RHEB, RHOA, RHOT1, RHOT2, RIF1, RIMS1, RINT1, RMND1, RNH1, RNPEP, RPLP0,
RPS6KA1, RPS6KA2, RPS6KA3, RPS6KA5, RRAS2, RRM1, RSF1, RSU1, RTN3, SACM1L, SAR1A, SART3, SCAMP1, SCAMP2, SCAMP3, SCARB2, SCCPDH, SCFD1, SCFD2, SCP2, SCYL1, SDF4, SDHA, SEC22B, SEC23A,
SEC23B, SEC31A, SEC61A1, SEC61B, SEC63, SEL1L, SEPTIN10, SEPTIN11, SEPTIN14, SEPTIN2, SEPTIN7, SEPTIN8, SEPTIN9, SERPINB8, SERPINH1, SF3A1, SFT2D3, SFXN3, SGK3, SH3BP1, SHB, SIGMAR1, SKP1, SLC1A5, SLC25A12,
SLC25A13, SLC25A24, SLC25A33, SLC30A9, SLC3A2, SLC7A5, SMAD2, SMAD4, SMARCB1, SMC1A, SMC2, SMC3, SMC4, SNAP23, SNF8, SNPH, SNX1, SNX12, SNX13, SNX14, SNX2, SNX3, SNX4, SNX5, SPECC1L,
SPTBN1, SQOR, SRPRA, STAG1, STAM, STAMBPL1, STARD10, STARD5, STAT1, STAT3, STEAP3, STOML2, STX12, STX16, STX17, STX18, STX3, STX4, STX5, STXBP2, STXBP3, SUN2, SURF4, SWAP70, SYK,
SYNCRIP, SYNE2, SYNJ2BP, TAGLN2, TAP1, TAP2, TARS1, TBC1D4, TEC, TECR, TFRC, TGFBR1, TIMM50, TJP1, TJP2, TLN1, TLN2, TM9SF1, TMED10, TMPO, TNFAIP8, TNPO1, TNPO2, TOM1, TP53BP2,
TPP1, TPX2, TRAP1, TRAPPC3, TRAPPC4, TRIM24, TRIM28, TRIP13, TRRAP, TUBAL3, TUBB1, TUBB3, TUBB4A, TUBB8, TUFM, TXLNA, TXLNG, UBA1, UBA7, UBC, UBE3C, UCHL3, UHRF1, ULK3, UNC93B1,
UQCRC2, URGCP, USE1, USH1C, USP15, USP8, USP9X, VAC14, VAMP3, VAMP7, VAMP8, VAPA, VAPB, VARS1, VASP, VAV2, VCP, VDAC2, VIPAS39, VPS16, VPS18, VPS25, VPS26A, VPS28, VPS29,
VPS33A, VPS33B, VPS35, VPS36, VPS37B, VPS4A, VPS4B, VPS51, VTA1, VTI1A, WASF2, WASHC2A, WASHC5, WASL, WDR77, XPO1, XPO4, XPO7, XPOT, XRCC4, XRCC5, XRCC6, ZFPL1, ZFYVE1, ZMPSTE24,
ZW10, ZWILCH, ZWINT
